# vitamin B6 metabolic process

Organism: Sus scrofa
Source: Gene Ontology annotations
Aspect: biological process
Evidence codes: IBA biological aspect of ancestor; IEA electronic annotation

The chemical reactions and pathways involving any of the vitamin B6 compounds: pyridoxal, pyridoxamine and pyridoxine and the active form, pyridoxal phosphate.

Genes annotated directly (3):
- PLPBP (pyridoxal phosphate binding protein): involved in, IBA
- PDXK (pyridoxal kinase): involved in, IEA
- A0A8W4FPX7: involved in, IBA

Further genes annotated to more specific terms (2):
PDXP, PNPO

Identifier: GO:0042816
Synonyms: vitamin B6 metabolism
Parent terms: is a vitamin metabolic process; is a pyridine-containing compound metabolic process
Child terms with annotated genes: pyridoxine metabolic process (1); vitamin B6 biosynthetic process (2); vitamin B6 catabolic process (1); pyridoxal 5'-phosphate metabolic process (3)
